# LIMS zinc finger family (LIMS)

Organism: Homo sapiens
Source: HGNC gene groups

Members (4):
- LIMS1 (LIM zinc finger domain containing 1)
- LIMS2 (LIM zinc finger domain containing 2)
- LIMS3 (LIM zinc finger domain containing 3)
- LIMS4 (LIM zinc finger domain containing 4)

Identifier: HGNC group 1163
Parent terms: subgroup of LIM domain containing
